GO term: presynaptic membrane organization
Species: Homo sapiens
Database: Gene Ontology annotations
Description: A process which results in the assembly, arrangement of constituent parts, or disassembly of a presynaptic membrane, including any proteins associated with the membrane, but excluding other cellular components. A presynaptic membrane is a specialized area of membrane of the axon terminal that faces the plasma membrane of the neuron or muscle fiber with which the axon terminal establishes a synaptic junction.
Identifier: GO:0097090
Synonyms: pre-synaptic membrane organization; presynaptic membrane organisation
Parent terms: is a membrane organization; part of synapse organization
Child terms with annotated genes: presynaptic membrane assembly (9)
Aspect: biological process
Evidence codes: IMP mutant phenotype

Genes annotated directly (1):
- CNTN2 (contactin 2): involved in, IMP PMID:23518707

Further genes annotated to more specific terms (9):
IL1RAPL1 LRP4 NLGN1 NLGN2 NLGN3 NLGN4X NRXN1 PTEN PTPRD
